Disease: progressive myoclonus epilepsy 6
Species: Drosophila melanogaster
Database: Alliance of Genome Resources disease annotations
Description: A progressive myoclonus epilepsy characterized by onset of ataxia in the first years of life, followed by action myoclonus and seizures later in childhood, and loss of independent ambulation in the second decade that has material basis in homozygous or compound heterozygous mutation in the GOSR2 gene on chromosome 17q21.32.
Identifier: DOID:0111449
Synonyms: EPM6; GOSR2-related progressive myoclonus ataxia; North Sea progressive myoclonus epilepsy; PME type 6; progressive myoclonic epilepsy 6; PROGRESSIVE MYOCLONIC EPILEPSY TYPE 6
Parent terms: is a autosomal recessive disease; is a progressive myoclonus epilepsy
Evidence codes: IEA electronic annotation

Associated genes (1):
- Membrin (membrin): implicated via orthology, IEA based on BOS1 (Sce), GOSR2 (Hsa)
